# Prostaglandin-endoperoxide synthase family (PTGS)

Organism: Homo sapiens
Source: HGNC gene groups

Prostaglandin-endoperoxide synthases catalyze the committed step in prostaglandin synthesis and act both as a cyclooxygenases and peroxidases. References: PMID:10966456.

Members (2):
- PTGS1 (prostaglandin-endoperoxide synthase 1)
- PTGS2 (prostaglandin-endoperoxide synthase 2)

Identifier: HGNC group 3441
